# Elevated expression in Late primary spermatocytes (cell type) (part 2 of 4)

Organism: Homo sapiens
Source: Human Protein Atlas

Genes, continued:
- PLAAT1: (cell type enhanced, 688.7 nCPM)
- ADAM21: (cell type enhanced, 53.2 nCPM)
- SPATA25: (cell type enhanced, 131.9 nCPM)
- FAM216A: (group enriched, 286.5 nCPM)
- C10orf67: (cell type enhanced, 123.5 nCPM)
- AQP7: (cell type enhanced, 92.5 nCPM)
- DEPDC1B: (cell type enhanced, 47.5 nCPM)
- PCDHB7 (protocadherin beta 7): (group enriched, 62.2 nCPM)
- ZNF716: (group enriched, 5.6 nCPM)
- NTMT1: (cell type enhanced, 361.9 nCPM)
- GK2: (group enriched, 671.1 nCPM)
- WDR97: (cell type enhanced, 7.1 nCPM)
- OPRM1 (opioid receptor mu 1): (cell type enhanced, 74.3 nCPM)
- THUMPD3 (THUMP domain 3 tRNA guanosine methyltransferase): (cell type enhanced, 391.8 nCPM)
- PFN2 (profilin 2): (cell type enhanced, 24.6 nCPM)
- CCNB2: (group enriched, 552.5 nCPM)
- CATSPER3: (group enriched, 145.1 nCPM)
- FOXN4: (cell type enhanced, 7.2 nCPM)
- CHST1: (cell type enhanced, 211.1 nCPM)
- TDRD5: (cell type enhanced, 42.1 nCPM)
- MS4A13: (cell type enhanced, 38.9 nCPM)
- HK3: (cell type enhanced, 17.5 nCPM)
- YEATS4: (cell type enhanced, 204.5 nCPM)
- ITPRIPL1: (group enriched, 80.4 nCPM)
- MRPS33: (cell type enhanced, 302.7 nCPM)
- COMMD3: (cell type enhanced, 81.5 nCPM)
- DCAF4L2: (group enriched, 41.0 nCPM)
- TMEM225B: (cell type enriched, 1154.0 nCPM)
- DNALI1: (cell type enhanced, 514.2 nCPM)
- NMB: (cell type enhanced, 66.0 nCPM)
- FAM47C: (group enriched, 8.8 nCPM)
- SHCBP1L: (group enriched, 1240.4 nCPM)
- CDRT15: (group enriched, 112.8 nCPM)
- NUDT1: (cell type enhanced, 105.8 nCPM)
- TMEM190: (cell type enhanced, 201.9 nCPM)
- PNMA1: (cell type enhanced, 145.5 nCPM)
- CTSF: (cell type enhanced, 296.4 nCPM)
- SPMAP2L (sperm microtubule associated protein 2 like): (cell type enhanced, 36.4 nCPM)
- DDX25: (group enriched, 626.8 nCPM)
- ZWILCH: (cell type enhanced, 206.2 nCPM)
- ROPN1: (group enriched, 1383.0 nCPM)
- HSDL1: (cell type enhanced, 59.2 nCPM)
- PDZD9: (cell type enhanced, 5.5 nCPM)
- OR52E5: (cell type enhanced, 1.9 nCPM)
- TUBA3E: (cell type enhanced, 822.2 nCPM)
- LBHD2: (cell type enhanced, 1.7 nCPM)
- LRRC3C: (cell type enhanced, 5.8 nCPM)
- SMN2: (cell type enhanced, 8.8 nCPM)
- OR2T8: (cell type enhanced, 2.1 nCPM)
- IL23A: (cell type enhanced, 37.7 nCPM)
- HYLS1: (cell type enhanced, 119.1 nCPM)
- CIBAR1: (group enriched, 999.5 nCPM)
- POLR3F: (cell type enhanced, 63.1 nCPM)
- INO80C: (cell type enhanced, 88.9 nCPM)
- RPUSD3: (cell type enhanced, 177.1 nCPM)
- TMEM247: (group enriched, 219.6 nCPM)
- IZUMO1: (group enriched, 70.1 nCPM)
- MRPL39: (group enriched, 347.1 nCPM)
- NUF2: (cell type enhanced, 308.2 nCPM)
- DBF4: (group enriched, 1165.2 nCPM)
- FEM1B: (group enriched, 377.8 nCPM)
- DMRTA2: (cell type enhanced, 15.7 nCPM)
- PPIL3: (cell type enhanced, 140.5 nCPM)
- EFEMP2 (EGF-like fibulin extracellular matrix protein 2): (cell type enhanced, 107.4 nCPM)
- ZBTB32: (group enriched, 211.7 nCPM)
- GDPD4: (cell type enhanced, 19.8 nCPM)
- AKR1E2: (cell type enhanced, 101.9 nCPM)
- TEX264 (testis expressed 264, ER-phagy receptor): (cell type enhanced, 358.7 nCPM)
- ARHGEF33: (cell type enhanced, 51.4 nCPM)
- ING2 (inhibitor of growth family member 2): (cell type enhanced, 155.0 nCPM)
- CKS2: (cell type enhanced, 1009.5 nCPM)
- PLK4 (polo like kinase 4): (cell type enhanced, 104.4 nCPM)
- POLI: (cell type enhanced, 148.5 nCPM)
- CAMK4: (cell type enhanced, 261.5 nCPM)
- PSMD2: (cell type enhanced, 271.9 nCPM)
- NUP62: (cell type enhanced, 9.3 nCPM)
- NDUFC1: (cell type enhanced, 966.0 nCPM)
- FOXM1: (cell type enhanced, 25.5 nCPM)
- CIAPIN1: (cell type enhanced, 356.4 nCPM)
- GPATCH11: (cell type enhanced, 106.4 nCPM)
- PTRHD1 (peptidyl-tRNA hydrolase domain containing 1): (cell type enhanced, 332.0 nCPM)
- PIGV: (cell type enhanced, 126.7 nCPM)
- METTL3: (cell type enhanced, 177.1 nCPM)
- PKNOX1: (cell type enhanced, 191.7 nCPM)
- FAM24A: (group enriched, 383.3 nCPM)
- LYZL1: (group enriched, 427.3 nCPM)
- CPXCR1: (group enriched, 74.7 nCPM)
- XKR3: (group enriched, 168.9 nCPM)
- ZNF705A: (group enriched, 2.3 nCPM)
- ODC1: (cell type enhanced, 498.0 nCPM)
- CNGA3: (cell type enhanced, 14.2 nCPM)
- CXXC5: (cell type enhanced, 311.8 nCPM)
- MRPS30: (cell type enhanced, 135.6 nCPM)
- RNF20: (cell type enhanced, 154.5 nCPM)
- C16orf90: (group enriched, 195.0 nCPM)
- MAGEB5: (group enriched, 5.9 nCPM)
- POC5: (cell type enhanced, 151.5 nCPM)
- WDR41: (cell type enhanced, 232.2 nCPM)
- PLN: (cell type enhanced, 119.0 nCPM)
- GPX6: (cell type enhanced, 3.0 nCPM)
- SPANXN5: (group enriched, 163.8 nCPM)
- C5orf58: (group enriched, 1046.9 nCPM)
- MAGEB6: (cell type enhanced, 6.1 nCPM)
- ZBTB48: (cell type enhanced, 74.9 nCPM)
- GALNS: (cell type enhanced, 67.0 nCPM)
- MNS1: (cell type enhanced, 964.3 nCPM)
- PLSCR5: (cell type enhanced, 1.0 nCPM)
- CEP70: (cell type enhanced, 406.1 nCPM)
- CSNK2A2IP (casein kinase 2 subunit alpha' interacting protein): (cell type enhanced, 99.5 nCPM)
- KCNG1: (cell type enhanced, 25.7 nCPM)
- COX7B2: (cell type enhanced, 1075.3 nCPM)
- SLC22A16: (cell type enhanced, 112.5 nCPM)
- ZNF396: (cell type enhanced, 14.4 nCPM)
- HSF5: (cell type enhanced, 135.2 nCPM)
- OCM: (cell type enhanced, 2.6 nCPM)
- GPR150: (cell type enhanced, 5.8 nCPM)
- NAA20 (N-alpha-acetyltransferase 20, NatB catalytic subunit): (cell type enhanced, 858.2 nCPM)
- FDFT1: (cell type enhanced, 236.1 nCPM)
- ZDHHC1 (zDHHC palmitoyltransferase 1): (cell type enhanced, 168.8 nCPM)
- AHRR: (group enriched, 168.0 nCPM)
- OR5H14: (cell type enhanced, 2.0 nCPM)
- CBX5: (cell type enhanced, 311.6 nCPM)
- HMMR: (cell type enhanced, 171.3 nCPM)
- DNAAF6: (cell type enhanced, 147.7 nCPM)
- EQTN: (group enriched, 553.5 nCPM)
- RUMY3: (cell type enhanced, 6.8 nCPM)
- SNRPA1: (cell type enhanced, 323.0 nCPM)
- PPP1R1C: (group enriched, 412.0 nCPM)
- SPACA4: (group enriched, 404.8 nCPM)
- FBXW10: (cell type enhanced, 30.6 nCPM)
- CSNK1A1L: (group enriched, 27.1 nCPM)
- CALM2: (cell type enhanced, 266.3 nCPM)
- RNF148: (cell type enhanced, 3.9 nCPM)
- TZMP1: (cell type enhanced, 363.9 nCPM)
- C16orf86 (chromosome 16 open reading frame 86): (group enriched, 249.9 nCPM)
- ZNF222: (cell type enhanced, 2.2 nCPM)
- ACTR8: (cell type enhanced, 59.6 nCPM)
- PA2G4: (cell type enhanced, 603.1 nCPM)
- CINP: (cell type enhanced, 192.3 nCPM)
- TRMT5: (cell type enhanced, 140.4 nCPM)
- CPSF3 (cleavage and polyadenylation specific factor 3): (cell type enhanced, 366.5 nCPM)
- TFDP2: (cell type enhanced, 801.8 nCPM)
- MTCH2: (cell type enhanced, 725.6 nCPM)
- GOLGA6D: (cell type enhanced, 9.6 nCPM)
- ACAT1: (cell type enhanced, 403.6 nCPM)
- SYPL1: (cell type enhanced, 939.0 nCPM)
- ENSG00000286022: (cell type enhanced, 10.9 nCPM)
- BIRC5: (cell type enhanced, 284.0 nCPM)
- NDST2: (cell type enhanced, 2.4 nCPM)
- GOLGA6L2: (group enriched, 107.0 nCPM)
- GALR3: (cell type enhanced, 1.1 nCPM)
- SETD4: (cell type enhanced, 114.6 nCPM)
- TMEM81: (cell type enhanced, 14.7 nCPM)
- TTLL8: (cell type enhanced, 18.3 nCPM)
- GALNT3: (cell type enhanced, 248.6 nCPM)
- POTEF (POTE ankyrin domain family member F): (cell type enhanced, 6.8 nCPM)
- ZNF679: (group enriched, 8.2 nCPM)
- NKAPL: (group enriched, 753.8 nCPM)
- BUD31: (cell type enhanced, 485.0 nCPM)
- TPR: (cell type enhanced, 644.8 nCPM)
- IFT74 (intraflagellar transport 74): (cell type enhanced, 425.8 nCPM)
- CCDC121: (cell type enhanced, 92.9 nCPM)
- SENP2: (cell type enhanced, 226.9 nCPM)
- SLU7: (cell type enhanced, 196.7 nCPM)
- CNIH2: (cell type enhanced, 50.6 nCPM)
- STK32C: (cell type enhanced, 253.2 nCPM)
- FBXO36: (cell type enhanced, 176.8 nCPM)
- NBPF6: (cell type enhanced, 2.3 nCPM)
- ODF1: (cell type enhanced, 108.1 nCPM)
- UQCC2: (cell type enhanced, 431.2 nCPM)
- TGIF2LX: (group enriched, 49.4 nCPM)
- ZDHHC11B: (cell type enhanced, 80.2 nCPM)
- SETD9 (SET domain containing 9): (group enriched, 414.9 nCPM)
- RIBC2: (cell type enhanced, 381.5 nCPM)
- SERPINB12: (cell type enhanced, 1.6 nCPM)
- TMEM225: (group enriched, 234.4 nCPM)
- CALCOCO2: (cell type enhanced, 546.1 nCPM)
- AJUBA: (cell type enhanced, 2.5 nCPM)
- NOXRED1: (group enriched, 76.9 nCPM)
- ANKRD60: (cell type enhanced, 3.2 nCPM)
- NPY5R: (cell type enhanced, 8.2 nCPM)
- PCMT1: (cell type enhanced, 414.6 nCPM)
- EZH2: (cell type enhanced, 222.2 nCPM)
- RNF14: (cell type enhanced, 195.5 nCPM)
- HASPIN: (cell type enhanced, 34.1 nCPM)
- MTRF1: (cell type enhanced, 67.4 nCPM)
- ELOA2: (group enriched, 21.7 nCPM)
- GOLGA8M: (cell type enhanced, 4.6 nCPM)
- PTTG1: (cell type enhanced, 1846.1 nCPM)
- MMP3: (cell type enhanced, 20.6 nCPM)
- C13orf42: (group enriched, 23.1 nCPM)
- UGT3A1: (cell type enhanced, 111.8 nCPM)
- HSPA14: (cell type enhanced, 133.5 nCPM)
- ZNF846: (cell type enhanced, 492.4 nCPM)
- GTPBP8: (cell type enhanced, 151.0 nCPM)
- HINT3: (cell type enhanced, 260.0 nCPM)
- LARP6: (cell type enhanced, 481.3 nCPM)
- FAM170A: (cell type enriched, 96.4 nCPM)
- YIPF2: (cell type enhanced, 279.5 nCPM)
- GSTZ1: (cell type enhanced, 149.0 nCPM)
- SLC38A6: (cell type enhanced, 158.6 nCPM)
- UFSP2: (cell type enhanced, 263.8 nCPM)
- PENK: (cell type enhanced, 456.2 nCPM)
- FAM217A: (group enriched, 205.9 nCPM)
- ODF4: (cell type enhanced, 115.4 nCPM)
- TMEM80: (cell type enhanced, 13.0 nCPM)
- MORF4L1: (cell type enhanced, 2195.0 nCPM)
- AKNAD1: (cell type enhanced, 70.7 nCPM)
- CCDC181: (cell type enhanced, 379.6 nCPM)
- TTC21A (tetratricopeptide repeat domain 21A): (cell type enhanced, 161.3 nCPM)
- XYLT2: (cell type enhanced, 104.2 nCPM)
- NOSIP: (cell type enhanced, 604.9 nCPM)
- TBP: (cell type enhanced, 152.5 nCPM)
- KIAA1143: (group enriched, 82.1 nCPM)
- AGBL5 (AGBL carboxypeptidase 5): (group enriched, 405.4 nCPM)
- ADAD1: (group enriched, 967.8 nCPM)
- DDX53: (group enriched, 43.7 nCPM)
- WARS1: (cell type enhanced, 173.1 nCPM)
- NCAPH: (cell type enhanced, 102.8 nCPM)
- DCAF13: (cell type enhanced, 150.1 nCPM)
- DCAF4L1: (group enriched, 46.1 nCPM)
- USP6: (cell type enhanced, 18.5 nCPM)
- ASB17: (group enriched, 345.0 nCPM)
- LYPD6B: (cell type enhanced, 176.9 nCPM)
- CLGN: (cell type enhanced, 756.8 nCPM)
- TGM7: (cell type enhanced, 12.0 nCPM)
- CAMLG: (cell type enhanced, 668.9 nCPM)
- KPNA5: (cell type enhanced, 386.6 nCPM)
- POMT1: (cell type enhanced, 76.8 nCPM)
- C8orf48: (group enriched, 47.5 nCPM)
- SWI5: (group enriched, 678.4 nCPM)
- PDCL2: (group enriched, 529.8 nCPM)
- TDRD1 (tudor domain containing 1): (cell type enhanced, 29.5 nCPM)
- SLC25A31: (cell type enhanced, 248.7 nCPM)
- MROH2A: (cell type enhanced, 2.9 nCPM)
- TTK: (cell type enhanced, 228.8 nCPM)
- H3-5 (H3.5 histone): (group enriched, 230.8 nCPM)
- MKKS: (cell type enhanced, 94.0 nCPM)
- CHRNB2: (cell type enhanced, 6.2 nCPM)
- HDGFL1: (cell type enriched, 3.9 nCPM)
- POMZP3: (cell type enhanced, 50.6 nCPM)
- OSCP1: (cell type enhanced, 542.4 nCPM)
- MS4A5: (group enriched, 379.0 nCPM)
- WDR24: (cell type enhanced, 30.5 nCPM)
- SMIM21: (group enriched, 43.9 nCPM)
- CIMIP1: (cell type enhanced, 369.1 nCPM)
- TBCC: (cell type enhanced, 74.5 nCPM)
- BLZF1: (cell type enhanced, 180.5 nCPM)
- C3orf62: (cell type enhanced, 97.1 nCPM)
- CHD5: (cell type enhanced, 63.7 nCPM)
- KRTAP20-4: (cell type enhanced, 1.3 nCPM)
- SNX16: (cell type enhanced, 89.5 nCPM)
- CLDND1: (cell type enhanced, 267.7 nCPM)
- ZNF233: (group enriched, 97.3 nCPM)
- TMCO2: (group enriched, 959.8 nCPM)
- GOLGA8O: (cell type enhanced, 2.5 nCPM)
- MTFR1L: (cell type enhanced, 333.8 nCPM)
- ATG4D: (cell type enhanced, 211.4 nCPM)
- OR4M2: (group enriched, 5.6 nCPM)
- TRAIP: (cell type enhanced, 12.6 nCPM)
- RPL26L1: (cell type enhanced, 611.1 nCPM)
- SNRPC: (cell type enhanced, 737.0 nCPM)
- PCNA: (cell type enhanced, 240.5 nCPM)
- NUP210L: (cell type enhanced, 54.8 nCPM)
- GGPS1 (geranylgeranyl diphosphate synthase 1): (cell type enhanced, 101.7 nCPM)
- GOLGA6L4: (cell type enhanced, 2.5 nCPM)
- ARMC3: (group enriched, 396.8 nCPM)
- CEP131: (cell type enhanced, 26.0 nCPM)
- FPGT-TNNI3K: (cell type enhanced, 1.3 nCPM)
- UCHL3: (cell type enhanced, 312.8 nCPM)
- AKAP12: (cell type enhanced, 750.0 nCPM)
- SOHLH1: (cell type enhanced, 12.7 nCPM)
- TSPYL6: (cell type enhanced, 19.3 nCPM)
- CCDC74B: (cell type enhanced, 351.0 nCPM)
- EIF2S3B: (cell type enhanced, 9.5 nCPM)
- RNF175: (cell type enhanced, 65.0 nCPM)
- SECISBP2: (cell type enhanced, 459.8 nCPM)
- ZC2HC1C: (cell type enhanced, 437.9 nCPM)
- ZNF689: (cell type enhanced, 151.7 nCPM)
- SAXO3: (cell type enhanced, 8.3 nCPM)
- ACTL10: (cell type enhanced, 197.3 nCPM)
- HTR1E: (cell type enhanced, 78.1 nCPM)
- VMAC: (cell type enhanced, 2.0 nCPM)
- TUBB4B: (cell type enhanced, 3642.4 nCPM)
- RASL10B: (cell type enhanced, 12.4 nCPM)
- AXDND1: (cell type enhanced, 246.0 nCPM)
- BRIP1: (cell type enhanced, 153.1 nCPM)
- LIPT1 (lipoyltransferase 1): (cell type enhanced, 2.8 nCPM)
- TSGA10IP: (group enriched, 47.9 nCPM)
- C5orf63 (chromosome 5 open reading frame 63): (cell type enhanced, 53.6 nCPM)
- TEKT4: (group enriched, 98.5 nCPM)
- PSMB11 (proteasome subunit beta 11): (group enriched, 2.6 nCPM)
- GPN3: (cell type enhanced, 235.8 nCPM)
- ATP5PB: (cell type enhanced, 583.9 nCPM)
- AUNIP: (cell type enhanced, 44.0 nCPM)
- NECAB3: (cell type enhanced, 72.9 nCPM)
- C19orf18: (cell type enhanced, 122.3 nCPM)
- ANAPC2: (cell type enhanced, 57.1 nCPM)
- FAM186B: (group enriched, 111.2 nCPM)
- FBXW9: (cell type enhanced, 39.8 nCPM)
- ARHGAP19: (cell type enhanced, 1.3 nCPM)
- THAP10: (cell type enhanced, 27.4 nCPM)
- ZNF239: (cell type enhanced, 47.1 nCPM)
- ZNF415: (cell type enhanced, 88.2 nCPM)
- AURKC: (cell type enhanced, 290.1 nCPM)
- FZR1: (cell type enhanced, 144.7 nCPM)
- RANBP1: (cell type enhanced, 775.7 nCPM)
- TDRD15: (cell type enhanced, 37.8 nCPM)
- CDK7 (cyclin dependent kinase 7): (cell type enhanced, 101.0 nCPM)
- RNF6 (ring finger protein 6): (cell type enhanced, 163.9 nCPM)
- TEX54: (cell type enhanced, 10.5 nCPM)
- COIL: (cell type enhanced, 267.2 nCPM)
- IL7: (cell type enhanced, 135.6 nCPM)
- SH2D7: (cell type enhanced, 393.2 nCPM)
- ZNF433: (cell type enhanced, 140.0 nCPM)
- LRWD1: (group enriched, 1786.0 nCPM)
- ODAPH: (cell type enhanced, 4.1 nCPM)
- NSG2: (cell type enhanced, 50.4 nCPM)
- TEKT3: (group enriched, 227.3 nCPM)
- NDUFB4: (cell type enhanced, 1280.0 nCPM)
- SLC6A2: (cell type enhanced, 16.2 nCPM)
- TSSC4: (cell type enhanced, 210.2 nCPM)
- LRRC73: (group enriched, 457.8 nCPM)
- RMDN2: (cell type enhanced, 212.1 nCPM)
- AURKAIP1: (cell type enhanced, 1444.9 nCPM)
- CBLN1: (cell type enhanced, 153.3 nCPM)
- PKMYT1: (cell type enhanced, 69.6 nCPM)
- CDC45 (cell division cycle 45): (cell type enhanced, 109.2 nCPM)
- MTAP: (cell type enhanced, 29.3 nCPM)
- DAZL: (cell type enhanced, 145.0 nCPM)
- VANGL1: (cell type enhanced, 54.6 nCPM)
- BORCS7: (cell type enhanced, 16.7 nCPM)
- NPIPB7: (cell type enhanced, 6.3 nCPM)
- GTSE1: (cell type enhanced, 42.0 nCPM)
- CNTNAP4: (cell type enhanced, 3.5 nCPM)
- CEP19 (centrosomal protein 19): (cell type enhanced, 112.8 nCPM)
- CCDC194: (cell type enhanced, 12.7 nCPM)
- SPATA31G1: (cell type enhanced, 73.7 nCPM)
- NUP42: (cell type enhanced, 201.5 nCPM)
- HSF2BP: (cell type enhanced, 48.3 nCPM)
- THPO: (cell type enhanced, 2.7 nCPM)
- DUS3L: (cell type enhanced, 130.0 nCPM)
- PGBDF: (group enriched, 596.1 nCPM)
- ZNF200: (cell type enhanced, 55.1 nCPM)
- FER1L5: (cell type enhanced, 62.3 nCPM)
- ATG3: (cell type enhanced, 649.2 nCPM)
- PRKACG: (group enriched, 119.3 nCPM)
- ELOC: (cell type enhanced, 919.2 nCPM)
- HES6: (cell type enhanced, 86.1 nCPM)
- RTF1: (cell type enhanced, 484.8 nCPM)
- C9orf43: (cell type enhanced, 168.6 nCPM)
- PDHA2: (group enriched, 666.6 nCPM)
- ZNF839: (cell type enhanced, 54.3 nCPM)
- NKPD1: (cell type enhanced, 7.7 nCPM)
- BORA: (cell type enhanced, 35.1 nCPM)
- ZNF57: (cell type enhanced, 51.3 nCPM)
- FASTKD4: (cell type enhanced, 103.4 nCPM)
- CARHSP1: (cell type enhanced, 878.5 nCPM)
- CARS1: (cell type enhanced, 101.0 nCPM)
- CHCT1: (group enriched, 1033.5 nCPM)
- TXNDC2: (cell type enhanced, 72.3 nCPM)
- MCHR2: (cell type enhanced, 3.4 nCPM)
- ZNF646: (cell type enhanced, 28.0 nCPM)
- ACOT13: (cell type enhanced, 448.7 nCPM)
- ACTR6: (cell type enhanced, 180.3 nCPM)
- SPAG17: (cell type enhanced, 257.9 nCPM)
- PSMA8: (group enriched, 126.2 nCPM)
- KCTD19: (cell type enhanced, 128.9 nCPM)
- MARCHF11: (cell type enhanced, 163.6 nCPM)
- ERGIC2: (cell type enhanced, 282.2 nCPM)
- SCAND3: (cell type enhanced, 4.5 nCPM)
- SAMD15: (cell type enhanced, 130.1 nCPM)
- ANKLE2: (cell type enhanced, 344.9 nCPM)
- BBIP1: (cell type enhanced, 1004.5 nCPM)
- NADK2: (cell type enhanced, 237.4 nCPM)
- SIRAL1 (SIR2 antiphage like 1): (cell type enhanced, 72.4 nCPM)
- ZNF821: (cell type enhanced, 198.1 nCPM)
- SPATA16: (group enriched, 592.3 nCPM)
- DNAL1: (cell type enhanced, 521.6 nCPM)
- CDK1: (cell type enhanced, 189.7 nCPM)
- SPESP1: (cell type enhanced, 42.1 nCPM)
- MRPL22 (mitochondrial ribosomal protein L22): (cell type enhanced, 267.0 nCPM)
- ARMH2: (group enriched, 49.3 nCPM)
- FAIM2: (cell type enhanced, 179.9 nCPM)
- LCA5L: (group enriched, 1581.2 nCPM)
- ENSG00000285585: (cell type enhanced, 10.6 nCPM)
- CEP41: (group enriched, 451.1 nCPM)
- XRCC6: (cell type enhanced, 494.6 nCPM)
- USP44: (group enriched, 447.8 nCPM)
- POLR1H: (cell type enhanced, 207.5 nCPM)
- AARD (alanine and arginine rich domain containing protein): (cell type enhanced, 126.1 nCPM)
- PRPS1L1: (cell type enriched, 276.7 nCPM)
- KIRREL3 (kirre like nephrin family adhesion molecule 3): (cell type enhanced, 173.6 nCPM)
- TEX50: (cell type enhanced, 169.3 nCPM)
- CDCA3: (cell type enhanced, 92.6 nCPM)
- LRRC69: (cell type enhanced, 100.7 nCPM)
- PAQR9: (cell type enhanced, 27.9 nCPM)
- TUBA3C: (cell type enhanced, 1926.6 nCPM)
- FXR1: (cell type enhanced, 869.8 nCPM)
- ZNF662: (cell type enhanced, 4.3 nCPM)
- PCDH17: (cell type enhanced, 112.9 nCPM)
- SSX2IP (SSX family member 2 interacting protein): (cell type enhanced, 306.0 nCPM)
- TRAPPC3: (cell type enhanced, 385.4 nCPM)
- LDHC: (group enriched, 4060.8 nCPM)
- IFT70B: (cell type enhanced, 30.3 nCPM)
- ZPBP2: (cell type enhanced, 881.7 nCPM)
- TMEM50B: (cell type enhanced, 90.6 nCPM)
- CCDC82: (cell type enhanced, 484.2 nCPM)
- CKLF-CMTM1: (cell type enhanced, 3.7 nCPM)
- TCP1: (cell type enhanced, 525.6 nCPM)
- ENKUR: (cell type enhanced, 104.3 nCPM)
- RGS21: (cell type enhanced, 2.7 nCPM)
- PIERCE2: (cell type enhanced, 171.9 nCPM)
- GOLGA6L7: (group enriched, 159.6 nCPM)
- GGTLC1: (group enriched, 85.4 nCPM)
- TRIM61: (group enriched, 142.8 nCPM)
- BAG2: (cell type enhanced, 276.1 nCPM)
- LCT: (cell type enhanced, 2.8 nCPM)
- UBXN10: (group enriched, 147.5 nCPM)
- CGRRF1: (cell type enhanced, 221.8 nCPM)
- OR5AC2: (group enriched, 1.6 nCPM)
- IL13 (interleukin 13): (cell type enhanced, 138.5 nCPM)
- CETN1: (cell type enhanced, 2025.8 nCPM)
- UBXN11: (cell type enhanced, 117.3 nCPM)
- ZNF583: (cell type enhanced, 45.2 nCPM)
- SEPTIN12 (septin 12): (group enriched, 468.3 nCPM)
- POU2AF2: (group enriched, 60.2 nCPM)
- GAA: (cell type enhanced, 142.9 nCPM)
- EPHA10 (EPH receptor A10): (cell type enhanced, 65.4 nCPM)
- CFAP119: (cell type enhanced, 156.9 nCPM)
- OLFML2B: (cell type enhanced, 143.4 nCPM)
- GLRX5: (cell type enhanced, 266.2 nCPM)
- HTR7 (5-hydroxytryptamine receptor 7): (cell type enhanced, 21.6 nCPM)
- ZMYND12: (cell type enhanced, 248.9 nCPM)
- CCDC157: (cell type enhanced, 135.0 nCPM)
- NLRP7: (cell type enhanced, 4.2 nCPM)
- RFX1: (cell type enhanced, 25.5 nCPM)
- FAM24B: (cell type enhanced, 26.9 nCPM)
- TULP2: (cell type enhanced, 299.6 nCPM)
- PSMD8: (cell type enhanced, 646.2 nCPM)
- TRAPPC2B: (cell type enhanced, 15.2 nCPM)
- PIH1D2: (cell type enhanced, 674.0 nCPM)
- ZNF318 (zinc finger protein 318): (cell type enhanced, 91.6 nCPM)
- ZNF420: (cell type enhanced, 162.7 nCPM)
- ERICH2: (group enriched, 1068.9 nCPM)
- OR8A1: (cell type enhanced, 1.7 nCPM)
- MFSD6L: (cell type enhanced, 150.9 nCPM)
- PXYLP1: (cell type enhanced, 288.2 nCPM)
- UBB: (cell type enhanced, 5880.7 nCPM)
- MCMDC2: (cell type enhanced, 72.8 nCPM)
- ZNF35: (cell type enhanced, 11.6 nCPM)
- LSM3: (cell type enhanced, 526.9 nCPM)
- POM121L12: (cell type enriched, 33.9 nCPM)
- IGHV1-24: (cell type enhanced, 2.0 nCPM)
- DERL2 (derlin 2): (cell type enhanced, 305.6 nCPM)
- SMIM7: (cell type enhanced, 44.2 nCPM)
- ZNF225: (cell type enhanced, 12.8 nCPM)
- ADTRP (androgen dependent TFPI regulating protein): (cell type enhanced, 97.1 nCPM)
- KATNAL1: (cell type enhanced, 155.6 nCPM)
- ZNF485: (cell type enhanced, 32.5 nCPM)
- DHRS7C: (cell type enhanced, 3.7 nCPM)
- CA9: (cell type enhanced, 43.3 nCPM)
- CCDC178: (cell type enhanced, 129.4 nCPM)
- SLC15A4: (cell type enhanced, 148.5 nCPM)
- CFAP65: (cell type enhanced, 167.1 nCPM)
- SHOC1: (cell type enhanced, 167.5 nCPM)
- RAD17: (cell type enhanced, 52.1 nCPM)
- ISOC2: (cell type enhanced, 316.6 nCPM)
- CCDC172: (cell type enhanced, 55.9 nCPM)
- NACA2: (group enriched, 658.0 nCPM)
- TERB2: (group enriched, 243.9 nCPM)
- IGSF10: (cell type enhanced, 146.6 nCPM)
- ART3: (group enriched, 182.9 nCPM)
- CABLES2: (cell type enhanced, 59.1 nCPM)
- SBNO1: (cell type enhanced, 367.6 nCPM)
- TRMT1L: (cell type enhanced, 166.8 nCPM)
- PMPCB: (cell type enhanced, 231.2 nCPM)
- TPRKB: (cell type enhanced, 377.0 nCPM)
- PWWP3A: (cell type enhanced, 228.5 nCPM)
- PPP1R2B: (group enriched, 515.8 nCPM)
- CFAP410: (cell type enhanced, 93.0 nCPM)
- KIF4B: (cell type enhanced, 22.4 nCPM)
- CREM (cAMP responsive element modulator): (cell type enhanced, 1684.7 nCPM)
- EMC8: (cell type enhanced, 187.0 nCPM)
- LECT2: (cell type enhanced, 103.5 nCPM)
- SLC2A14: (cell type enhanced, 103.0 nCPM)
- PMFBP1: (cell type enhanced, 83.4 nCPM)
- ADAM32: (cell type enhanced, 270.8 nCPM)
- MROH9: (cell type enhanced, 75.7 nCPM)
- ANAPC11: (cell type enhanced, 854.1 nCPM)
- SULT6B1: (cell type enriched, 41.0 nCPM)
- CIP2A: (cell type enhanced, 110.3 nCPM)
- EFCAB5: (group enriched, 207.1 nCPM)
- FANK1: (cell type enhanced, 505.0 nCPM)
- RAN: (cell type enhanced, 1000.7 nCPM)
- UBL7 (ubiquitin like 7): (cell type enhanced, 80.9 nCPM)
- APOBEC2: (cell type enhanced, 34.4 nCPM)
- CFAP52: (cell type enhanced, 88.6 nCPM)
- DYNC2I1: (cell type enhanced, 888.4 nCPM)
- IGHMBP2 (immunoglobulin mu DNA binding protein 2): (cell type enhanced, 119.7 nCPM)
- BRD8: (cell type enhanced, 315.1 nCPM)
- ZWINT (ZW10 interacting kinetochore protein): (cell type enhanced, 141.9 nCPM)
- TBC1D26 (TBC1 domain family member 26): (cell type enhanced, 1.5 nCPM)
- WNT6: (cell type enhanced, 33.7 nCPM)
- MRPL14: (cell type enhanced, 427.1 nCPM)
- SAXO2: (cell type enhanced, 120.9 nCPM)
- SPAG6: (cell type enhanced, 801.2 nCPM)
- BUB1: (cell type enhanced, 75.2 nCPM)
- CAGE1: (cell type enhanced, 125.8 nCPM)
- TRABD2A: (cell type enhanced, 269.2 nCPM)
- C3orf80: (cell type enhanced, 9.5 nCPM)
- POLR2I: (group enriched, 1112.5 nCPM)
- ACD: (cell type enhanced, 56.2 nCPM)
- ZAN: (cell type enhanced, 28.3 nCPM)
- HGFAC: (cell type enhanced, 90.7 nCPM)
- NSMCE1: (cell type enhanced, 275.2 nCPM)
- TMPRSS9: (cell type enhanced, 31.6 nCPM)
- WDR62: (cell type enhanced, 76.9 nCPM)
- CCDC83: (group enriched, 449.4 nCPM)
- TP53I13: (cell type enhanced, 31.8 nCPM)
- TYMS: (cell type enhanced, 286.5 nCPM)
- LEKR1: (cell type enhanced, 226.7 nCPM)
- NOTCH2NLR: (cell type enhanced, 4.1 nCPM)
- DRG1: (group enriched, 1074.6 nCPM)
- TP53TG3D (TP53 target 3D): (cell type enhanced, 61.4 nCPM)
- PHOSPHO2: (cell type enhanced, 37.2 nCPM)
- FAM229B: (cell type enhanced, 2623.1 nCPM)
- RUVBL2: (cell type enhanced, 918.0 nCPM)
- NUTM1: (group enriched, 101.2 nCPM)
- MOSPD1: (cell type enhanced, 96.1 nCPM)
- TTC39A: (cell type enhanced, 215.2 nCPM)
- GLRX3: (cell type enhanced, 367.7 nCPM)
- SPATA2: (cell type enhanced, 84.3 nCPM)
- GMNC: (cell type enhanced, 43.2 nCPM)
- NOS3: (group enriched, 60.9 nCPM)
- OR4K1: (cell type enhanced, 1.2 nCPM)
- C9orf57: (cell type enhanced, 39.1 nCPM)
- CFAP95: (cell type enhanced, 236.3 nCPM)
- DUSP18: (cell type enhanced, 119.8 nCPM)
- ZBED8L: (cell type enhanced, 62.0 nCPM)
- UBE2L5: (cell type enriched, 327.9 nCPM)
- IFT22: (cell type enhanced, 776.8 nCPM)
- CDC25C: (cell type enhanced, 92.1 nCPM)
- IL31RA: (cell type enhanced, 4.4 nCPM)
- ATRIP: (cell type enhanced, 68.4 nCPM)
- MPV17L: (cell type enhanced, 2.9 nCPM)
